arachidonate biosynthesis IV (8-detaturase)
Homo sapiens, Biocyc, Enrichment Map gene sets

Identifier: PWY-7601

Genes (1):
- ELOVL7 (ELOVL fatty acid elongase 7)
